Transcription factor: NUP98 (nucleoporin 98 and 96 precursor)
Species: Homo sapiens
Database: TransmiR v3, ChIP-seq

Level 1: binding at a predicted promoter (33):
- hsa-mir-10396a
- hsa-mir-10396b
- hsa-mir-10401
- hsa-mir-12136
- hsa-mir-1284
- hsa-mir-17
- hsa-mir-18a
- hsa-mir-19a
- hsa-mir-19b-1
- hsa-mir-203b
- hsa-mir-20a
- hsa-mir-219a-1
- hsa-mir-3133
- hsa-mir-3188
- hsa-mir-3648-1
- hsa-mir-3648-2
- hsa-mir-4296
- hsa-mir-4310
- hsa-mir-4322
- hsa-mir-4492
- hsa-mir-4674
- hsa-mir-5684
- hsa-mir-6089-1
- hsa-mir-6090
- hsa-mir-662
- hsa-mir-663a
- hsa-mir-6724-1
- hsa-mir-6724-2
- hsa-mir-6724-3
- hsa-mir-6724-4
- hsa-mir-7844
- hsa-mir-922
- hsa-mir-92a-1

Level 2: binding at a promoter supported by high-throughput data (36):
hsa-mir-6797 hsa-mir-4317 hsa-mir-4673 hsa-mir-4747 hsa-mir-6817 hsa-mir-1180 hsa-mir-4729 hsa-mir-6772 hsa-mir-4714 hsa-mir-4461 hsa-mir-941-2 hsa-mir-6836 hsa-mir-941-4 hsa-mir-6831 hsa-mir-571 hsa-mir-640 hsa-mir-550a-1 hsa-mir-4469 hsa-mir-30d hsa-mir-30b hsa-mir-3692 hsa-mir-576 hsa-mir-6728 hsa-mir-6515 hsa-mir-6786
hsa-mir-941-3 hsa-mir-3941 hsa-mir-6871 hsa-mir-941-1 hsa-mir-4485 hsa-mir-4722 hsa-mir-4458 hsa-mir-4644 hsa-mir-203a hsa-mir-941-5 hsa-mir-569
